dominant optic atrophy plus syndrome
Rattus norvegicus, Alliance of Genome Resources disease annotations

A syndrome characterized by visual loss and sensorineural hearing loss with onset in childhood and associated with other symptoms including; progressive external ophthalmoplegia, muscle cramps, hyperreflexia, and ataxia that has material basis in heterozygous mutation in the OPA1 gene on chromosome 3q29.

Identifier: DOID:0111340
Synonyms: AUTOSOMAL DOMINANT OPTIC ATROPHY PLUS SYNDROME; DOA+; OPA1-RELATED OPTIC ATROPHY WITH OR WITHOUT EXTRAOCULAR FEATURES; optic atrophy 1 and deafness; optic atrophy plus syndrome; optic atrophy with or without deafness, ophthalmoplegia, myopathy, ataxia, and neuropathy
Parent terms: is a autosomal dominant disease; is a sensorineural hearing loss; is a syndrome; is a Hereditary Optic Atrophies
Evidence codes: IEA electronic annotation

Associated genes (1):
- Opa1 (OPA1, mitochondrial dynamin like GTPase): implicated via orthology, IEA based on MGM1 (Sce), OPA1 (Hsa); IEA based on OPA1 (Hsa)
